Organism: Homo sapiens
Source: Enrichr library ARCHS4 Cell-lines
Set type: genes most highly and specifically expressed in a cell line or tissue across uniformly processed public RNA-seq samples
Resource: http://amp.pharm.mssm.edu/archs4

Genes (2395):
METTL8P1, SLC9A7, PPM1J, RAD23B, DNALI1, ZSCAN1, ACOT4, KLHDC1, CCSER1, EDARADD, SERPINA6, LDLRAD4, RAB20, SLC37A1, XYLT2, SLC25A6P1, TRPM2, TBC1D30, FAT2, PRRT3, MKX, HGSNAT, TSPAN15, GNRH2, SH3GL1P3,
WDR38, SEMA3F, FAM231B, CADM1, MARVELD2, LMAN1L, B3GNT4, PLCH1, DNAJC19P9, PCDHB17P, EEF1A2, CUX2, PLK5, GOLGA7B, WDR49, NMNAT3, AHNAK, TMBIM4, CGB1, KRT8P47, FAM25A, TNNI2, CKMT1A, MST1R, DUSP26,
ZFP37, ZNF69, SUN1, TMED10, PCP4, CDC50B, NPNT, DCAF8L1, PLEKHG6, DCST1, GAS2L1P2, RAB6C, MUCL1, TMEM218, ELAPOR1, WNT4, PPIC, FAM50B, FMN1, RBP7, ADAMTS7, ARMC3, ARL3, FBXL18, IDUA,
SVOPL, GATA5, SMPDL3B, AP5Z1, KRT8P45, IGFBPL1, ALOX15, RHOD, PCDHGB9P, KRT7, DLG2, INHBB, SNRPGP18, PCDHA6, THRB, KCNC3, CRISP1, NCAM2, PLA2G4F, CD5, OR7E91P, SFTPA2, CASTOR1, TNNI3, PCDH1,
PLEKHA6, GRXCR2, DNAJC22, GPR37L1, UNC13D, SIAH2, ITPRID1, FAM131A, SPTLC2, ASS1, KLK5, COQ6, ATP13A4, ABCA2, C1QL1, MARCHF9, COX7B2, ZACN, TRPV1, ATL3, ZSWIM8, P4HB, SLC35A1, RBM22P5, CAPN9,
KIF3B, PWWP2B, SLC4A9, RLN1, DNAAF1, VAV3, CIBAR2, PMVK, ELL3, RNF135, ARF1, KRT223P, CFAP144, ABCG1, C5AR2, ZNF781, HOMER2P1, SCGB3A1, SLITRK4, OR52E6, TMED2, NHLRC1, FOXJ1, HLA-W, IARS2,
ADM2, RAC1, CYB5A, GJB5, LAMA5, PCDHGA6, LAMP3, GRAMD2A, PCDHB12, LRRC73, F11R, LSG1, MYBL1, HCG4P8, H4C6, CHEK2P2, HSPB1P1, RPL7P46, EFHD1, HSD11B2, PROB1, KRT18P11, TUFT1, TGFB3, CHD5,
TAPBP, INSM1, CEP170B, RPN2, PDCD4, HID1, GPR39, MYZAP, RLN2, CLDN3, PATJ, TPRN, CALCOCO2, RNF208, GAGE13, TMED10P2, SYS1-DBNDD2, TMED3, TMEM175, FMO3, ECHDC3, PPM1L, RHOT1P1, NPY1R, TDH,
CICP8, TMEM106C, IQCH, ZNF462, GAS2L1, PCDHGA1, TMEM52B, PCDHB16, COPA, FAM110B, LPAR1, PXK, PLAAT3, CEACAM16, CREB3L4, LARGE2, GALNT3, ZNRF1, TSPAN31, MPZL2, RADIL, FZD4, KRT19, GSTM5, HILPDA,
SERPINA1, BRF1, TNFRSF10C, ARFGAP2, TM9SF2, PRKCG, GFM1, SHANK2, PLXNB2, C2CD2L, RPS15AP3, OPLAH, WFIKKN2, PLAAT4, ATP5F1AP2, NSUN5P2, ZNF680P1, NHERF4, NOTCH3, RRAGB, ATP5MC1P4, KLHL25, FTCDNL1, RHOB, KIAA0040,
CACNA1I, ZNF491, EEIG1, NCBP2AS2, ARHGEF16, RPL10L, SPTBN2, KRT19P1, ANKRD34B, PPP2R2C, CAPSL, ZSCAN18, EIF4A2P3, CYP1B1, ACTR10, TUBG1P, VIPR1, XKRX, BNIP3P17, PLK2, OR8G3, HOXC5, IGFBP5, FAHD1, SEMA4A,
SCUBE2, SPDEF, LRRK2, CNTN6, PDZK1IP1, LRRC14B, LINGO4, TMEM179B, RASL10A, CXADRP1, KRT8P37, CDC42EP4, ZNF704, ACOX1, PYCR3, KRT80, RPL23AP64, PIAS3, MB21D2, CPT1A, TMPRSS13, FUT7, MTCO1P28, P4HTM, BFSP1,
GAA, KRT73, CT62, TESMIN, ARHGAP32, NEURL1B, TSPAN4, CD207, SUOX, PCDHGA9, GOLT1A, SLC25A29, MGST1, MAP3K1, PDCD6, TFF3, CTAGE4, ATP6AP2, MREG, FAM174B, TNFSF10, ZNF703, GALNT10, SIDT2, OR11H7,
FAM110C, RBM24, RPS9P1, LRIG1, RASL11B, ZNF418, CACNG1, GNPTG, TCTN2, KLF8, TRIL, SDHC, MYOF, SLC25A5P1, COLQ, CDS1, VPS45, RBBP8NL, AZGP1, CRACDL, DSTN, SELENOM, DYNLRB2, UGT3A2, NECTIN4,
PLCD3, ZNF610, KLF14, JPT1, BST2, RNF114, SHISA8, SERINC2, NINJ1, TBX22, LAMP1, KRT8P2, LMNTD2, VN1R48P, IL17RC, GTF2H2B, RIBC2, SLC49A3, WDR55, PAPSS2, ELOVL3, DLL1, SLURP1, GNPTAB, SFXN2,
PLEKHG4B, ACCS, STARD13, TMPRSS11E, SLC66A1LP, CTXN1, SPDYE12, SELENBP1, INSM2, TRPV3, PCDHB2, ZNF723, FOXR2, HOXC4, ZDHHC7, PRSS51, FAM111B, NFKBIA, FBXO32, NFIB, PCDHAC2, VSX1, RIMS4, IRX2, LMCD1,
CEMP1, OLFM1, DNAI1, SHC1P2, CCNO, CLU, SLC24A3, AKR1E2, ARHGAP27, KRT33A, KRT8P41, PDF, AMTN, SLC31A2, PDZRN3, SLX9P3, FBXO16, FOLR1, MORN5, CPLX3, PTGES3P4, ZC3H12A, ARHGEF26, NDUFB8P1, DUX4L37,
ARHGEF5, NPW, NIT1, CLPS, CCR2, ROBO2, EPHA1, PCDHAC1, CDH12P4, GRHL3, GAPDHP21, FUT9, ZNF98, MAP3K13, CHCHD3P1, NOD2, KCNS3, PLA2G3, EHF, KRT8P49, VPS8, DUX4L17, GBA3, APOBEC4, HMGCS2,
EFS, NWD2, PPIAP22, MFSD11, ABCC6P1, CDYL2, CBFA2T3, SNRPEP2, UPK3B, ECT2, MINDY1, ZNF737, PLEKHF1, IQANK1, HIP1R, NIPAL3, SPEF1, ADCY6, NME5, MYO5C, ZNF878, GREB1, TNK2, GRIK4, TLCD2,
STARD10, XAGE2, PCDHB18P, ATP10A, PTK6, GGT1, MAPK15, BSCL2, RTN4RL1, TFAP2B, HYLS1, RAG1, ASNSP1, RAB19, REPS2, CREG1, FOXN1, SLC66A3, WASF5P, RABEP1, PCDHGA7, MYL9, IVD, NBPF19, ARMCX2,
ADAMTS8, ECEL1P1, DEPTOR, TTC39B, UQCRFS1P3, PTGR2, CLN3, SFN, DENND2D, SCRN1, FCN2, MFN1, FGD5, GUCY1A2, CFAP126, ZFR2, SLC46A2, SOX13, STMND1, SLC15A3, IRF6, ZNF730, C8G, LRRC37A4P, PLEKHM1P1,
SAA2, CLPSL2, FBXW2, ZNF679, TOB1, GSTT2B, CCM2L, MSX2, CRISPLD2, LONRF2P1, RNF144B, IKZF2, PRSS8, SPNS2, ASNSP3, KCNH7, CYB561A3, ANKRD35, ARHGAP40, POLM, ZNF497, MAP6D1, COMMD9, ZNF733P, PDGFB,
EIF4E3, DSCAML1, PIP, PRODH, AKR7A3, THPO, DDAH2, CBY3, POGLUT3, COG4, BAIAP3, ARHGEF37, CARD14, CTSF, KCNF1, GAGE12G, SYNE4, MGAT4EP, APLP2, TBC1D3C, PKD1L1, TP53TG3D, CNTN3, DNAAF11, DLX3,
CD34, MACC1, TNFSF13, ITGA10, ZNF532, ZNF329, DDX31, FAM110A, SLC34A3, CCDC85A, JUP, ADIRF, TTLL9, GSC, FHL2, CRISP2, SUMF1, SEMA3C, KDM2A, TMEM54, HMGCLL1, PAOX, NDUFA5P10, JPH2, BDKRB2,
PPM1K, NME2P1, PCDHA2, PCDHB3, MS4A15, ANKRD24, BBOF1, TTC3P1, SRCIN1, EME2, ZNF256, SYT1, MDGA2, GAS2L1P1, CRISP3, SRGAP3, TRPM4, MYO15B, KAZALD1, AGRN, IKBKE, AMFR, SPINT1, ARHGAP4, FSCN2,
TEKT1, ERLIN2, MRAS, DAB2IP, CLDN16, MRPS16, GPRIN1, ZNF185, VCX3B, GLUD2, AMZ1, LRRIQ4, HSF4, GPR132, SYCE3, FRAT1, GAS6, TMBIM6, RAB15, RDM1, TNS3, TTC36, MX1, CHMP1A, BOK,
LBP, KRT18P66, RABGAP1, PSTPIP2, KRT18, SEZ6L2, KCNK15, CLPSL1, BCHE, PAMR1, EXPH5, ZFYVE1, CYP2J2, SREBF1, ARHGAP1, ANKRD34A, VPS26B, DSCAM, FAAH2, SLC46A3, GPR160, SUMF2, PCDHB4, ABCA5, LMTK3,
CYP2A13, ZMAT1, DERA, TIGD3, RAB3D, KRT24, XAGE1B, LCNL1, GPS2P1, RHOV, NKAIN1, PTPRQ, ZMAT4, NDN, PDZK1, ST3GAL4, FAM120C, KCNMA1, PIGM, LYPD8, NIPAL2, MLPH, KRT37, TUBB8, FLT4,
MICALL2, ABHD16B, OXGR1, ADK, RASGEF1A, FEZ1, CYS1, ENO4, SLC39A9, KRT8P13, TMEM45B, RUBCN, BCAM, MAGEA1, IFT122, ZDHHC8BP, ERBB3, CDC42SE1, GGCT, EEF1GP1, CDH3, SAA2-SAA4, ATP8A1, ADAM9, CCL28,
TP53I3, SDHAP2, DPRXP2, XBP1, GPR137B, TCEA3, HOXB2, LINGO3, KRT18P68, HDAC11, TPBG, ACTB, LAD1, NDUFS2, SERPINI1, PTRH1, RAPGEF3, EFEMP1, RPLP0P2, EVPLL, NRSN1, SPATA2L, PPP4R3C, ITIH4, TMEM132A,
RHPN1, CALCR, GINS2, MISP, GTF2IRD2B, SEC14L5, OR56B1, FGFR2, DISP1, ERMP1, IGFALS, PTPN21, JDP2, ZFP28, MRFAP1, KRT18P42, COMTD1, BNIP3P30, CFB, ANKRD20A17P, SP6, VEZF1, MMP28, RGS11, FAM20C,
TMEM63C, ACTG1P1, CUEDC1, TULP1, ERBB4, CSF2RA, OR10AD1, OR8G5, PIGQ, TMEM238, RARA, PTPRO, INIP, LDB1, IGHVII-44-2, LNPEP, TRIM9, SUDS3P1, ANO1, BACE2, CCNB3, BAMBI, METTL27, GP1BB, TUBB8P7,
LIN28A, VWA2, BLNK, VPS41, PBX1, TPM1, SLC26A11, MYADML2, SH3BGR, KRT18P1, CYP4Z2P, SPDYE17, ZNF763, BDH2P1, CFAP45, SLC12A7, GLS2, MATN2, ANKFN1, MEGF6, MYORG, CT45A7, PIGX, NMD3P1, SLC25A18,
NFIA, FRMD3, FAM161B, SLC44A2, SMIM22, SLC52A1, CYP2T1P, TTC17, KRT8P19, EXOC3L1, ZNF702P, ATP13A3, RHBDL3, PEX11G, LHB, ALG1L1P, USP54, ITPKB, CCDC120, CASZ1, TKFC, NAGLU, ORMDL3, CD164L2, UVSSA,
ACSS1, EPHA8, PXDNL, GGPS1, VCX2, WNT9A, DLG1, ESR1, TP53AIP1, CHLSN, CAP1P2, ADHFE1, KATNIP, GJB2, AFF3, RET, C2CD4D, PRPH, TTC21A, PPFIA3, ARTN, TCEA1P3, SPAG8, KRT222, UPK3BP1,
THNSL2, MR1, NDP, IPO8P1, CRABP2, LYRM9, APBB3, GSE1, ULK2, APOD, PTGES, PDCL3P4, CT45A6, CDK2AP2P1, ECEL1P2, IGSF9, DNAJC4, GAGE2A, CDH1, ABCC6, PON3, CYP4F35P, JMJD7, GPD1, SRPRA,
PDXDC1, TBC1D3P7, BOLA1, TMEM141, RSPH1, ATP6V1B1, GLYATL1P4, ZNF605, DAG1, TSPAN1, EMP2, SYNGR2, MAN1B1, ATP2C2, ENSA, RBBP4P5, ENPP4, CDH19, GPR27, VPS11, FKBP4, MTARC2, CYBRD1, PLS1, MARVELD3,
TMEM254, KRT8P8, PIEZO1, RPL9P29, NMNAT2, RAB7B, PROM2, TTC23L, S100A11, FKTN, MAGEF1, SGSM2, SH3GLB2, RASSF7, SAPCD2, EGFL6, ZNF716, NPM1P25, DYNLT2B, NXPH4, MAN2B2, ACTR1A, SLC41A2, CACFD1, TMEM86A,
NDUFB5, PCDHA8, ROR2, FEZF1, KMO, BCL6, KAAG1, ACER1, NEBL, RXRA, ST14, ZNF239, FAM107B, HLA-DRB1, TMPRSS3, TM4SF18, ZNF80, VSIG8, EHHADH, ADAP1, RSPH4A, SRRM3, CAMSAP3, STAP2, CFAP184,
SMYD2, FAM3D, CACNA1D, ZNF479, DNAJB11, FMO4, STUM, CFAP206, PLEKHS1, BFSP2, TRPS1, KRT23, OSGIN1, KCNH5, GHDC, UBA1, ADAMTS15, SLFN12, ACOT6, CHRM4, DENND6B, FBF1, NALF1, LRIG3, KLHL35,
SELENOP, CNOT12, ESPN, RIPK3, VDR, LIMK2, TTLL1, NPIPB15, SNCB, SLC39A1, PMS2P9, CCDC125, GARIN6, BTBD10P1, CXCL12, PLCE1, STC2, ERICH3, POU2F3, CT45A3, PTGER4, CTRB2, OR7E10P, SPINK8, PRDX1P1,
HUNK, SNURF, RNF223, EIF4E1B, SLC16A8, EXD3, PCDHGB2, HACD4, CDH12P1, CSAD, PRSS22, KRT8P48, KRT8P14, CT45A5, MAPK13, ANKK1, PLIN5, DNAJA4, WWC1, VGLL1, PGAM1P7, RAB25, C2CD4A, ZNF439, MYL6,
PDE7A, PFKFB3, TCL1B, ZFYVE21, HSPB1, ABCF3, NKX3-2, BIRC7, CKMT1B, LGALS3, RCAN1, GASK1A, RND1, MAPT, TM7SF2, TPSP2, KIAA0513, DOP1B, MTMR11, DDR1, RASD2, HSPB8, HLA-DRB6, SLC16A5, SPTSSB,
SLC8A2, UNC93B1, SIDT1, PDZD2, HOOK2, PIGZ, WDR53, DSP, ABCC11, DUX4L9, DPRXP4, SYTL1, CPLANE2, TMEM265, AKTIP, DAAM1, LRRC26, THSD7A, ZNF732, RGL3, HPX, ARL4D, ACP2, ABCC13, SACK1B,
EDN1, MYL5, PACSIN1, GPR158, SPIN3, CACNG4, PITX1, GRINA, GK5, CCDC6, SORL1, LRSAM1, SDR9C7, PADI2, SDR16C5, CSMD1, SATB1, TRAM1L1, CTNND1, SRMS, OTOR, SDSL, PRLR, CD24, ANKS1B,
ZNF626, IL20RA, DNASE1L2, HDAC1P1, HYDIN, TNFAIP2, PCDHA1, EEF1DP4, ALS2CL, SPINT2, CNKSR1, MAGED1, RGL2, MYRIP, LRRN2, PTGER3, EGF, CCL3L3, CORO1B, DVL3, ANO10, USP43, BCL2L1, MTCL2, GNB4,
MMP17, SLC35A2, MCF2L, PCDHB6, EIF4A2, SQOR, RPS10P5, PSEN2, IGHVIV-44-1, ANKRD30BP1, GGTLC1, NTN1, CRCP, PCDHB8, ESRP1, JPH1, DDB1, RPL35A, NRBP2, GNMT, GAGE1, TP73, SYN1, KYNU, SGSM3,
IGSF22, PTGDS, UPK2, RPS2P25, CITED4, ZBBX, ARHGAP39, CDV3, MYO5B, SUDS3, KRT40, MAGED2, CD74, PCDHA3, SPTBN5, GRIK1, KLHDC9, MTERF2, INAVA, ERVV-2, ZG16B, RAB38, IL17RE, OR7E47P, TSNAXIP1,
GPR107, PCDHB13, SIX3, GALR3, KRT8P20, ASPG, MACROD1, GADD45G, PCDHB9, ISM1, KMT5AP1, PBLD, HMX1, NPR3, AGR2, CDH10, MAL2, DCUN1D1, COPZ2, PNLIPRP2, CLIC6, MTHFSD, ZBTB7C, RAB27B, DNAL4,
CAPN13, SAMD10, FOXRED1, OLR1, SAXO4, ANKRD66, SLFN13, CPHL1P, ARHGEF35, HHAT, PPP1R16A, ZNF860, SACK1H, SEPHS1P1, TTC39A, IDSP1, RNF225, ELMO3, ERICH6, CYP4X1, BDH1, KLRF2, PCP2, DLG5, SLC43A2,
SOD3, NUDT19P5, CLEC2A, MEI4, RORC, GLI4, GRTP1, PTP4A2, EI24, ENPP1, XG, RETREG3, CD82, HLA-DRB8, TTC14, PYY2, DUX4L50, CRIP2, MBTPS1, NBPF14, TMEM134, TRPC6, FOXA1, FLII, KRT19P2,
TMEM185AP1, TFAP2A, PFN4, SLC35D4, BOC, CCDC154, SPCS2P4, PCDHGB1, ADAT3, RNF152, ADGRG1, WIPI1, ETNK2, ANO5, ACSM1, CNTN5, TLE1, NRAP, BICDL2, SERBP1P6, NEXMIF, TACSTD2, KLHL36, MED13L, SNX18,
BICDL1, PARL, PDXDC2P, ILDR1, AGXT2, TSTD1, B4GALT1, CLEC2B, ZNF727, NFATC4, OS9, VPS37C, KREMEN2, NKPD1, KRT8P1, OSTF1P1, DHTKD1, PCDHGB4, DHX58, L1CAM, URAHP, MXRA8, ODAD3, MC1R, CTSO,
GJD3, CTSD, NECAB2, AS3MT, TDRD5, ARHGAP8, OR7E116P, LRRIQ1, ANKRD2, WFIKKN1, PCDHA7, EFCC1, SGSH, REEP5, IDH2, IGFBP4, PRR36, GABRD, EFNA1, KRT41P, ZNF876P, PCDHB15, SLC75A1, IGHV1-45, RALGPS1,
TMEM179, KCNH1, CACNB3, MCHR1, AP2M1, BMP4, PIK3C2G, CLMN, PTPMT1, CAPN14, VCX3A, ABCC6P2, TCTN1, NOL4, FBXO2, CICP17, PCDHGA4, LYPD3, CFAP99, LDLRAD3, CLDN23, PGBD3, ZNF890P, GM2A, GLRB,
SDC2, HOXC10, RPSAP69, PRICKLE2, KRT8, RIBC1, DPAGT1, DENND1C, ABHD11, PRPS1P2, FRG1KP, PRSS27, GAGE12F, KRT8P12, BLTP2, NBL1, ADAMTS20, UBL3, SULT2B1, KATNAL2, KRT8P11, RBM22P3, TAP1, PGR, EPPK1,
P2RX2, CA15P2, HSD17B1P1, PSEN1, DCDC2, TMEM129, LDHD, OR52N2, VDAC1P10, SNX5P1, MYEF2, SAA1, BCAS1, NFRKB, ANKRD30BL, TNK1, SULF1, ARX, CHRNA5, SOWAHB, EVPL, PIH1D2, H2AJ, PPIEL, SMARCE1P2,
STPG3, ZNF726, EPN3, RBSN, CFL1P5, OSTF1, LARGE1, CEBPD, RERG, HLA-DQA2, TMEM63A, CFAP119, CROCCP5, VAX2, SLC25A27, MPP3, CYFIP2, PGAP3, ADPRH, DNAJC30, GNGT1, GLYATL1B, LTC4S, PNPLA7, INPP5J,
ZNF725P, KLRG2, FGF12, CLCA2, SLAMF9, SNRPN, LRRC24, IRX5, GID8, RPL23AP6, TNRC18, GHR, CAMP, TPD52L1, MTURN, VIPAS39, ARHGEF38, TMEM61, TAF1C, AMMECR1LP1, ELF5, EIF4G1, PEX11B, RAD17P1, CYB561,
SYCP2, HEXD, WFS1, TFF1, TCEAL3, ARHGEF34P, TRIM17, DRC12, CFAP65, PDPK1, SERTAD4, NOP56P1, IGHV4-39, ARFGEF1, APOE, SCGB2A1, ACOX2, MRPL43, DUX4L26, ARPIN, FBXO45, TFAP2C, IRGM, PCP4L1, PLXNB1,
PAK2, LTBP1, HIF1AN, TSPAN13, TBC1D12, TPRG1, SPINK5, PPP4R4, CST9, CCR5, PRR15L, KRTAP5-2, DNAH5, DYNC2I2, CFAP47, CA12, ABCA3, NT5CP1, SAXO2, TENT5B, GATM, CRHR1, PCDHB10, IFT140, SPACA9,
GGT6, GALNT6, IGHV4-34, HSD17B8, LPAR2, SHROOM2, RASEF, PCDHB5, ZDHHC11, NPDC1, LIPM, CCDC78, S100A10, DND1P1, ANXA6, CFAP52, RNF13, COL9A2, GABRG2, RPSAP53, KRT86, TMC6, ELOA2, OAS2, DUSP15,
DAPP1, PLEKHH3, KRT8P9, NR2E3, ZNF736, VCX, TRPV6, GSTM3, VWA1, DNAI7, PERM1, VSIG10L, TMEM125, ADGRB2, TRIP11, CCER2, SCNN1D, KRT8P32, RIPK4, CCDC110, SLC22A17, BAG5, ZNF812P, SPEF2, VWA3A,
SMTN, HCAR1, GRIK3, AGGF1P2, PRDX3P4, EPHA10, MROH3P, RASAL1, NECAB3, NOXA1, PRPF40B, FEM1AP2, LRRC3C, USP32P1, PABPN1L, DRC10, MB, TRIM29, MAP2, KRT87P, SH3RF2, NGEF, FMOD, RPL36P4, SPINK13,
COL21A1, ABAT, MAMDC4, MBOAT1, IRX4, CNN3, CARD9, KDELR2, ZNF287, ENPP5, CPD, ENKD1, ABCA12, NOL3, ACAD10, MMEL1, SLCO1B1, SLC2A4RG, ZNF467, CFAP263, CEACAM6, PEX16, HSPA8, VN1R85P, MANBA,
GTF2IRD2, SNX19P2, ATOSA, PKP3, CELSR3, ANKRD62P1, VPS9D1, KRT18P22, SHISA4, ASIC5, LLGL2, SSH3, FA2H, MATN3, VEPH1, DAGLA, RAB5C, TRH, ARHGAP35, ICA1, CIAO2AP2, FSIP1, SLC40A1, GAS2L2, TMEM184A,
CFAP157, CXCL16, CRAT, DEGS2, KCTD6, SPATC1, KRT8P5, SPTLC3, CAPN8, PLAAT2, CNIH2, NLRX1, ITGAL, S100A9, ETV7, TMSB4XP4, TYRP1, APP, B3GALT4, FJX1, HOXC13, TTC9, ZNF541, DTX3, VTCN1,
RAB40C, CBLC, CAMK2N2, PRR15, FBP1, TRIM3, FAM53A, PBXIP1, KRT8P31, TMEM229B, PACSIN3, LTF, PHF20, NAT2, RAP2CP1, GSTM2, EHD1, PTGFRN, PYDC1, JAK1, ROPN1L, MZB1, OGDHL, PLA2R1, EFHC2,
FBXW4, KRT83, SLC2A6, LRRN1, ACAD8, RPL23AP83, CEACAM20, LHX2, PGLYRP4, TTLL10, MTND1P8, VWA5B2, MPP7, KLF15, ZMYND10, SAMD4A, CRIM1, CNTFR, AMOTL2, RANBP3L, STOM, GPRIN2, GRHL2, CLDN1, TMSB4X,
PPM1H, RBM47, SPATA20, SLC5A6, CGN, PCDHGC3, LMX1B, LYNX1, STARD5, EIF4HP2, PXMP4, XAGE1A, P2RY2, THBS3, CANT1, SPAG16, PTPRJ, CHST1, ADAM15, SPOCD1, PSMC1P5, GNS, NME3, CLEC3A, ZNF844,
CASQ2, KCTD3, YWHAEP7, GJB6, PNPLA3, USP53, CRISPLD1, AMH, NTF4, SSPOP, CTRB1, GRAMD4P7, FYTTD1, PIP4K2C, ARL11, WWC3, AXDND1, PPP1R13B, LRTOMT, SERPINA2, CYP4Z1, MAP9, ARL6IP1, SCGB2A2, GOLGA8DP,
ZNF552, SLAMF8, CCDC177, DLX1, SLFN5, MAFB, CABYR, EXOC7, PALM2AKAP2, CLPTM1L, TMEM270, SLC22A23, GFRA1, RAPGEFL1, HPS6, TMC4, TEX13C, TRIM46, CKMT2, TUBB8B, NECTIN1, DUSP14, TUBG2, PCDHA5, GRID2IP,
TUBBP5, FCGR1BP, NUMA1, ITGB4, TGM3, LRRC56, CRH, SERF2, OR52E5, AARD, SNX19, DHCR24, MAP3K19, RPL7P21, KIF12, TC2N, RABEP2, WDR26, UAP1L1, SMCO3, ANO3, NHERF1, ARAP2, PCDHB7, CRB3,
MYO1C, NHERF2, SEMA3E, MTX1LP, PAQR4, CMYA5, CEBPA, TNS2, ADAMTS13, SCYL2, MRPS21P1, ESRP2, CLDN7, SLC29A2, RAC1P9, P2RY10, FBXL9P, PCDHB14, IGSF8, FABP6, INPP4B, SLC5A12, GALC, KCNMB2, GNG11,
IL6ST, RPS16P9, SMIM14, NBPF13P, SPA17, RBBP7, KRT18P21, ZNF676, SLC39A11, TMPRSS2, RGS6, FBXL8, GSDMD, OTUB2, PPP1R37, LMX1A, LIPH, XYLT1, ERBB2, AIFM3, TTC6, HSD17B1, CYP4B1, CALML6, XBP1P1,
CDK10, S1PR5, C1QTNF2, AUTS2, THEM5, IVL, PLAAT1, PSG9, TDRP, KLHL38, PLA2G4B, PHETA2, SYT8, MDGA1, GRM2, TMTC2, BTBD6, ATXN7L3B, EFNB3, GOLM1, CRACR2B, KRT18P24, NIBAN1, DDO, APOBR,
SHISA2, ENTPD2, TP53I11, KRT8P18, IFT46, TMEM210, PSMD2, TRIM60P18, RTN3, ROPN1B, MPZL3, PLEKHF2, RIPPLY3, THSD4, ALOXE3, CLEC4F, OVOL1, B3GALNT1, TUSC1, CARS1P2, TMEM135, LRRN3, KCNK2, LRRC31, SENP2,
NKX1-2, METRNL, FGD3, CYP7B1, CPE, HMGB1P41, TMEM106A, IFI27L2, CYSRT1, PGLYRP2, CFAP43, SEC16A, F7, PPP1R42, PRKCH, ADAD2, DCP2, S100A16, ATP6V1G1P2, MIEF2, UBTD1, IGFBP2, MCIDAS, THRSP, ASCL2,
GALNT18, ZNF630, HOXB1, TMEM139, SPINK14, KCNJ11, SLC26A1, GPR143, GATA3, IGHV3-41, GAGE12J, BRINP1, PCLO, OR7E22P, SCX, KRT8P23, PLEKHD1, NAALADL2, XKR7, ZMYND15, NXPH3, MCCC1, PCDHGA10, HEATR4, ACOT1,
H3C6, EXOC3, LYPD6B, RBP2, NEK11, MAPK11, NSUN7, SEL1L, SEC62, RAB1B, KIFBP, DMRTC2, RAB6C-AS1, IFT43, REEP6, WBP1L, KLHDC7A, ANXA9, CYP4F23P, KCNE2, RHBDL1, JMJD4, LURAP1L, GBA1, SLC25A16,
MLNR, STAT3, CLDN4, AGR3, SNRPCP3, TXLNB, CES5AP1, MYRFL, DOK7, ENTPD8, PCSK4, IQCE, SRSF9P1, CPLX1, KRT18P25, IFITM10, CAB39L, LAMB2, UGCG, COX15, TNFRSF18, NLRP2, PEX6, RPL30P14, KRT4,
FUT2, ZNF778, HOXD12, TMCO1, PCDHA12, TM9SF3, ARHGEF19, PPL, CD46, TMEM40, NIPAL4, EPCAM, KRT89P, GRN, AP1M2, BMPR1AP1, ARRDC1, NCF2, TFRC, GRAMD2B, FOXN4, LRRC37A16P, ESPNP, PCDH20, LCN12,
TUBB8P11, PCDHA13, FAM111A, HOXC12, KRT8P36, DGKZ, ANO2, BBS1, LHX8, NKX2-2, ACTL10, NMRK1, HEY2, CYP39A1, PRR5-ARHGAP8, ZMYND11, UMODL1, SFTPD, FGFBP2, GPR156, PPP1R13L, TLR5, ARMC12, GLI3, CCDC160,
ZNF718, PPP1R14D, PLAAT5, HS6ST3, SYNGR1, DEFB132, EFNA3, EPHB3, MKRN2OS, PYCARD, SLC50A1, PCYT1A, CHRM3, PARD6A, ZNF415, ENDOV, ANKRD42, SPINK4, MYO1D, RPSAP62, LRRC75B, FXYD3, NOTCH2NLA, COPB2, TNF,
FAM167A, PARD6B, GLDC, ABCC12, SCNN1A, ZNF492, HOXC11, IGSF3, PYROXD2, OPTN, HCN2, MIF4GD, KCNK6, SYT7, PUS3, P2RY6, FBXL6, KRT15, TENM3, PLPP5, ALDH6A1, BNIP3P39, NDNF, ZNF682, TRAPPC4,
CIMAP3, ZNF750, MAGIX, PLPPR3, CRIP1, ADPRHL1, CBX3P4, LSM3P3, FOXD2, OLFML3, RDH16, ITIH6, KRT18P9, PRRG2, LRRC43, SPIRE2, S100A8, CYP4F22, WNT10B, OPA1, CRYBG2, CDH12P3, PWWP3B, DRC9, SRD5A2,
IRX3, CCDC87, MRPL49, VAV1, ACE, SLC9A2, SCNN1B, TUBB8P10, HR, SERPINA3, RHCG, GPD1L, GRHL1, TMEM25, RBM11, EFNA4, MPPE1P1, GPRC5C, ACAP2, KDM4B, SLC7A8, ZNF729, IGHV1-24, PKHD1, OR2Q1P,
OACYLP, NAAA, NPAS1, CLDN8, ARF6, POMT1, ODAD1, EPHB6, SLC12A8, NOXO1, SLC35E1P1, BCAS4, TMEM50B, NLGN4X, TTC8, SKAP1, BAK1P1, ZNF883, TENM2, FAM27D1, PPY2P, FCGR1A, RPS20P33, BATF, ALDH3B2,
KRT8P7, TTC12, ANKRD30B, PREX1, ASAP3, LMLN, SUSD3, ATP6V1H, PCDHA14, AGBL2, ANKRD22, TJP3, SAMD15, ADRA2A, CTF1, KRTAP3-1, CLSTN2, TCAF1, ACTL6A, ACOT2, CHRM1, EPS8L2, WNT7B, AZGP1P2, MATCAP2,
MAFK, CCDC191, TAS1R3, GASK1B, TCTN3, EBF4, PCDHA11, PPP1R3D, TCF7L1, UCN, CFHR3, KRT19P3, SOWAHA, LRRC14, SNX21, HLA-DMA, CCDC149, CLIC3, SH3YL1, HLA-B, CA15P1, SLC52A3, AQP5, CITED2, SLC6A17,
MAPK8IP1, TMEM79, NPY5R, CDK3, FAM187A, PIGY, PHYH, BSPRY, CPAMD8, ZBTB42, PHEX, STT3A, TDO2, OTOS, AZGP1P1, RUSC1, BCAR3, SPDYE8, LHFPL6, ZNF879, AKT1, GSN, CHURC1, GRPR, CWH43,
MGP, PGAM2, TPSG1, TGFBR3L, DCAF8L2, TNNC1, EIF4BP2, TDRKH, PRRT2, KRT8P22, IGSF5, PCDHGB5, SCNN1G, WDR90, ZNF606, CYP4F29P, TMT1A, NSUN5P1, LRATD2, ZNF354C, EIF4A2P2, NUPR1, TBL1XR1, NEU1, RTP1,
DEFB126, FTHL17, RAB17, CGB7, ARHGEF17, PDZD4, NDST4, KRT8P21, DMPK, NT5CP2, FBXO47, TBATA, STEAP2, JMJD7-PLA2G4B, SMUG1, LRRC46, AK8, ARSD, TLE2, KDF1, PADI3, RAB11FIP1, ACBD4, CFAP91, OR7E62P,
OR7E108P, YBX2, PAIP2B, CFAP61, LCN2, RAB18, GLYATL3, SLC39A2, BNIPL, PTPA, IFT80, DCST2, RHBDF1, PARP10, NCBP2, PLCB4, ENTPD3, PAQR6, RNF170, ATP8B1, CDC20B, ZNF625, POU6F2, KIFC2, TMEM121,
SLFN11, MAPK10, GREM2, TMEM132E, CDC42BPG, CXADRP2, COL12A1, CACNA1H, PLEKHG7, RAB5B, GNAT3, DLEU7, MUC1, ARID3C, IGHV7-34-1, HPN, IQUB, EPS8L1, RETREG1, SURF1, ZNF135, ZFP3, FCSK, OR7E122P, RPL7P39,
ZBTB32, CAP2, PLEKHH1, SCRN2, PRRG4, PLXNB3, KRT18P28, TOR1B, SLC33A2, LDAF1, ST6GALNAC2, TIRAP, RNF224, DNASE2, KRT8P24, QPRT, OVOL2, KCNC1, HMGB2P1, CCDC170

Gene set: T47D
